Pelvic Organ Prolapse
Homo sapiens, Enrichr library PhenGenI Association 2021

Set type: genes mapped to variants associated with a trait
Resource: https://www.ncbi.nlm.nih.gov/gap/phegeni

Genes (87):
ABCA1, FLJ36000, CKS2, RPL31P4, CALHM4, RPSAP10, SOX5, DPP6, LAMA5, RPS24P4, RPL35P8, GFRA2, GUCA1C, LINC00351, FNDC3A, SGK1, DOLPP1, BAALC-AS2, CEP20, SPATS2L, PSME2P2, PGBD5, BIN1, IGSF21, ANKS4B,
SNORD112, LOC101928047, CPE, SLC44A1, CHRNA6, PLXNA2, RPS27P22, SHC3, RNA5SP347, IQCJ, PTPRD, TRC-GCA2-4, RNF7, FARP1, KCTD18, STAU2, LINC01310, MIR370, KCTD14, HOXD3, PTPRU, MSNP1, TPT1P3, CCDC85A, TRIM51,
HOXD4, ZNF101P1, WSCD2, SOCS5P1, SPRY1, MIR3666, OR9M1P, KLHDC7A, RPS26P13, CDH9, TMEM97P2, JRKL-AS1, NDUFC2-KCTD14, CRAT, MRPS5P4, DYNLL1P7, CHCHD2P10, MTND5P3, TRAPPC3L, GPC6-AS1, TSNAX-DISC1, LINC01181, DCT, GYPC, CTBP2P3,
DACT1, MIR216B, MRPL15, ANXA13, MATN1, GPR79P, ASCL4, THAP1, RPL15P20, MDFIC, DISC1, FHAD1
